Organism: Macaca mulatta
Source: Gene Ontology annotations
Aspect: molecular function
Evidence codes: IBA biological aspect of ancestor; IEA electronic annotation

Genes annotated directly (1):
- EMG1: enables, IBA; IEA

GO term: rRNA (pseudouridine) methyltransferase activity
Catalysis of the transfer of a methyl group from S-adenosyl-L-methionine to a pseudouridine residue in an rRNA molecule.
Identifier: GO:0070037
Parent terms: is a rRNA methyltransferase activity
